Organism: Homo sapiens
Source: Harmonizome dataset COSMIC Cell Line Gene Mutation Profiles
Set type: cell line
Association: gene-cell line associations by mutation of gene in cell line
Measurement: gene mutation by data aggregation

Genes (462):
A4GNT, ABCA13, ABCB5, ACCS, ACSF2, ACY1, ACY3, ADCY7, ADGRG4, ADGRV1, AFAP1L2, AFF2, AHDC1, AIRE, AK9, AKAP6, AKNAD1, AKR1B10, AKR1E2, ALAD, ALS2CL, ANKRD17, ANO8, ANP32A, APOBEC3B,
APOL6, APOOL, APP, APPBP2, AR, ARHGAP24, ARHGAP30, ARHGEF11, ARHGEF40, ARSL, ASPM, ATAD2, ATF7, ATG3, ATP6V1E1, AXIN1, B3GNT4, BAHCC1, BAIAP2, BAIAP3, BAZ2A, BIRC6, BLVRA, BRCA2, BRD8,
BRS3, BTNL2, C1GALT1C1, C6, CA3, CACNA1F, CAMTA2, CAPG, CAPN11, CASP10, CCDC144CP, CCDC146, CD300A, CD8A, CENPC, CEP152, CEP170, CERK, CERS4, CFP, CHD2, CHD5, CHERP, CHRDL2, CHST14,
CIC, CILK1, CILP, CKB, CLCNKB, CLDND2, CNNM4, CNOT12, CNST, COL11A2, COL14A1, COL4A3, COMMD6, CORO7, CPSF1, CRADD, CRYBG3, CSAG1, CST4, CTCF, CTTN, CUX1, DACH1, DDI2, DDX59,
DENND4A, DENND4B, DFFA, DHRS9, DHX29, DIAPH1, DLK1, DLX5, DNAH10, DNAH17, DNAJC1, DNAJC14, DNM1L, DOCK10, DOK4, DPP10, DRC7, DSC2, DSG3, DST, DZANK1, E2F8, EFCAB8, ELAVL1, ELMO1,
ENAH, ENPP2, ERC2, EXOC8, EXOSC9, FAM110B, FAM171A1, FAM193B, FAM27E2, FCAR, FCER1A, FCRLB, FGD6, FLG, FLNA, FMO1, FMO2, FN1, FOXD4, FOXG1, FREM1, FSCN3, FSIP2, FYN, FZD8,
GALNT11, GIT2, GJD4, GLI3, GMPR, GNAO1, GNPAT, GOLGA6B, GOLGA6L2, GON4L, GPR132, GPR50, GPR84, GRB10, GRIK1, GSDMA, GTF3C2, GTF3C3, GTPBP2, GTPBP4, GYG2, GYS2, H3C10, HACL1, HEATR3,
HELZ2, HLA-DPA1, HMCN1, HPDL, HYDIN, IFFO2, IFITM10, IFT80, IGSF1, IGSF11, INPPL1, INTU, IPO9, IQCN, IQSEC1, ISOC1, ITGA11, ITGA2B, ITGB4, ITPR3, JSRP1, KCNB2, KCNC4, KCNIP4, KCNK3,
KCNMA1, KDM4B, KIAA1755, KIF16B, KIF19, KIF1A, KLK1, KLRG2, KRT4, KRTAP4-3, KRTAP5-2, LAMC3, LCE1C, LILRB5, LOC390956, LOX, LRIG2, LRP1, LRP4, LRP6, LRRC37A3, LRRC43, LRRK1, LTBP1, LUZP4,
LYST, MAG, MAGEB6, MAP10, MAP4K1, MAT2B, MBD5, MC1R, MEGF8, MFSD6, MKLN1, MLH1, MLLT10, MMP2, MOCS1, MPP4, MRC2, MRPL9, MTUS2, MUC4, MYH1, MYH7, MYL9, MYLK2, MYO7A,
MYOCD, MYOF, NAA35, NADK2, NBAS, NCBP2, NDUFAF3, NEDD1, NFKB1, NFKBID, NFKBIZ, NIBAN3, NINJ2, NIPBL, NIT1, NLRC5, NME8, NOX3, NOX4, NPHP3, NT5C1A, NUMB, NUP107, NUP153, NUTF2,
NUTM2F, NXF1, ODF4, OLAH, OR1I1, OR2B6, OR2T12, OR4K5, OR5I1, OTOG, OTUD7B, PAG1, PALD1, PARVB, PATJ, PCDH18, PCDH20, PCDHB4, PCDHGB1, PCLO, PCNT, PCYOX1, PDCD11, PDE4DIP, PDE6A,
PDPR, PDXDC1, PHF12, PHF3, PHKA1, PHYKPL, PIK3CG, PIK3IP1, PIP4K2A, PKD1L3, PKD2L1, PLA2G4A, PLAAT5, PLEKHB2, PLK2, PM20D1, PMFBP1, POFUT2, POTED, PPA2, PRDX4, PTCD1, PTPRD, PTPRR, PTPRT,
PUM1, PUM2, PXDNL, QRFPR, RAB20, RAB33B, RBM15B, RELN, RERE, RFESD, RGPD4, RGS13, RNF168, RNF43, RNMT, RNPEP, RPS6KA6, RPTN, RSPH14, SBK2, SCAMP3, SCD5, SCG3, SCP2, SDHAF3,
SEL1L2, SEMA3A, SH3KBP1, SHCBP1, SIPA1L3, SIX1, SLC10A6, SLC22A20P, SLC26A9, SLC2A10, SLC30A1, SLC46A3, SLC49A4, SLC4A11, SLC4A9, SLC6A14, SLC7A4, SLCO5A1, SLITRK2, SLITRK4, SMAD4, SMAD6, SMG7, SMTN, SMURF1,
SMYD5, SND1, SNTB1, SPATA7, SPEN, SPG7, SPHKAP, SPTA1, SRBD1, SRCAP, SREBF2, SRGAP2, SSR2, STEAP1B, STMN1, STRIP1, STS, SUPT20H, SYNE1, SYNE2, TAS2R30, TBC1D1, TBPL2, TDRD6, TEP1,
TG, THOC2, THSD7A, TIA1, TIAM1, TINF2, TKTL1, TM2D1, TMEM150B, TMPRSS12, TMPRSS13, TNXB, TPM1, TPO, TRAPPC12, TRIM63, TRIML1, TRPM8, TSC2, TSHZ2, TTN, TUBA1B, TULP4, TXLNB, TXNDC5,
UBQLN4, UBR2, UBR5, USP9X, UTRN, VIRMA, VPS26A, VPS72, WASHC3, WDR1, WDR47, WDR76, WDR90, WDR93, WNK4, YIPF1, ZBTB21, ZDHHC11, ZFHX4, ZFP69B, ZFYVE27, ZIC1, ZKSCAN3, ZNF107, ZNF142,
ZNF182, ZNF251, ZNF275, ZNF280A, ZNF285, ZNF423, ZNF598, ZNF608, ZNF648, ZNF669, ZP3, ZP4

Set: HCC1428
disease: adenocarcinoma (mammary gland primary) (Cell Line Ontology, CLO_0003637)
